ZNF484
Homo sapiens, miEAA, miRTarBase mature

microRNAs (2):
- hsa-miR-451b
- hsa-miR-4711-3p
